# vasculature

Organism: Homo sapiens
Source: Harmonizome dataset GeneRIF Biological Term Annotations
Set type: biological term
Association: gene-biological term associations from literature-supported statements describing functions of genes
Measurement: association by literature curation

The blood vessels or arrangement of blood vessels in an organ or part. (BRENDA Tissue and Enzyme Source Ontology, BTO_0003718)

Genes (151):
ACE, ACKR2, ADAM12, ADIPOQ, AGRN, AGT, ALOX12, ANG, ANGPT1, ANGPT2, ANGPTL6, APOD, APOE, APP, ARAP1, ARG1, ARG2, AXL, BDKRB2, BIRC5, BMPR2, CADM1, CALD1, CCL2, CCL21,
CD248, CD276, CD34, CD44, CD59, CDCP1, CEACAM1, CLDN5, COL18A1, COL1A1, COL3A1, CRP, CSPG4, CST3, CTH, CXCL8, CYBA, CYP24A1, DAPK1, DKK3, DLL4, EDN1, EDNRA, EDNRB, EPHA6,
EPOR, ESM1, ESR1, F11R, FBLN5, FBXW7, FCGR3A, FCGRT, FGF2, FGFR1, FLT1, FOLH1, FYN, GJA1, GJA5, GRK2, GRPR, HABP2, HAND2, HLA-G, HMGB1, HMOX1, HSP90AA1, HSPA5, IGF1,
IGFBP7, IL6, ITGA3, ITGAV, ITGB1, ITGB2, JAG1, KDR, KLF5, LGALS1, LGALS13, LGALS3, LILRB1, LILRB2, LRP1, LYZ, MC4R, MCAM, MIR10B, MIR196B, MIR217, MIR484, MIR642A, MME, MMP1,
MMP2, MMP3, MRC1, MTOR, MYC, NES, NFAM1, NOS1, NOS3, NOTCH1, NOX4, NR1I2, NRP2, NUTF2, OLR1, PAPPA, PIGF, PLXND1, PPARG, PPFIBP1, PROX1, PSEN1, PTEN, PTGIR, PTN,
PTP4A3, RAB4A, RETN, RGS5, RHOB, RHOJ, ROBO4, RTN4, SELL, SPHK1, TBXA2R, THBD, TNF, TNFRSF11B, TNFSF11, TRPM8, TSC22D3, USP5, VCAN, VEGFA, VEGFB, VIM, VWA1, VWF, WNT4,
ZAP70
